Organism: Homo sapiens
Source: Harmonizome dataset GO Cellular Component Annotations 2023
Set type: cellular component
Association: gene-cellular component associations from curated gene annotations
Measurement: association by literature curation

Genes (14):
ACTB, SMARCB1, ARID1A, SMARCD3, SMARCA2, SMARCD1, SMARCD2, SMARCC1, ACTL6B, ACTL6A, DPF3, ARID1B, SMARCE1, SMARCC2

Set: brahma complex
A SWI/SNF-type complex that contains the ATPase product of the Drosophila brahma gene, or an ortholog thereof. (Gene Ontology, GO_0035060)
Link: http://amigo.geneontology.org/amigo/term/GO:0035060
